Organism: Saccharomyces cerevisiae S288C
Source: Gene Ontology annotations
Aspect: biological process
Evidence codes: IBA biological aspect of ancestor; IEA electronic annotation; IMP mutant phenotype; IPI physical interaction; TAS traceable author statement

Genes annotated directly (6):
- BER1 (Ber1p): involved in, IMP PMID:18064466
- CRN1 (coronin): involved in, IPI with TUB1 PMID:9885246
- KAR3 (Kar3p): involved in, IBA
- RHO2 (Rho family GTPase RHO2): involved in, TAS PMID:9891811
- TUB2 (beta-tubulin): involved in, IMP PMID:23001566; IEA
- VIK1 (Vik1p): involved in, IMP PMID:10087265; IPI with KAR3 PMID:10087265

Genes annotated directly: involved in, IEA (6):
- JNM1 (Jnm1p)
- PAC1 (Pac1p)
- DYN2 (dynein light chain)
- TUB3 (alpha-tubulin TUB3)
- TUB4 (gamma-tubulin)
- TUB1 (alpha-tubulin TUB1)

Further genes annotated to more specific terms (101):
ABM1, ARC35, ARP1, ARP10, ASE1, ASK1, BBP1, BIK1, BIM1, BIR1, BNI1, BUD14, BUD6, CBF2, CDC14, CDC15, CDC28, CDC31, CDC37, CDC48, CDC5, CIK1, CIN1, CIN2, CIN8,
CLB1, CMD1, CNM67, DAD1, DAD2, DAD3, DAD4, DAM1, DMA1, DMA2, DSK2, DUO1, DYN1, DYN3, FIN1, GPA1, HCM1, HSK3, IPL1, IRC15, KAR1, KAR9, KIP1, KIP2, KIP3,
LDB18, LDM1, LIA1, MIF2, MIH1, MLP2, MPS1, MPS2, MPS3, MYO2, NBP1, NDC1, NDL1, NIP100, NPL4, NUD1, NUF2, NUM1, PAC11, PAC2, POM152, POM34, RRD1, RRD2, SAP1,
SFI1, SHE1, SHP1, SLK19, SMY1, SNF1, SPC110, SPC19, SPC29, SPC34, SPC42, SPC72, SPC97, SPC98, SPO1, SPS1, STU1, STU2, TEM1, TPD3, TVP38, UBC9, YBP2, YHC3, YHS7,
YTA6

GO term: microtubule-based process
Any cellular process that depends upon or alters the microtubule cytoskeleton, that part of the cytoskeleton comprising microtubules and their associated proteins.
Identifier: GO:0007017
Parent terms: is a cellular process
Child terms with annotated genes: microtubule cytoskeleton organization (95); microtubule-based movement (39); microtubule organizing center organization (25); spindle elongation (16); spindle midzone assembly (3)
